Organism: Homo sapiens
Source: Harmonizome dataset PFOCR Pathway Figure Associations 2024
Set type: pathway
Association: protein-pathway associations extracted from figures in published literature
Measurement: association by literature curation

Genes (38):
- GFM1 (G elongation factor mitochondrial 1)
- CD38 (CD38 molecule)
- TRPM2 (transient receptor potential cation channel subfamily M member 2)
- RHOA (ras homolog family member A)
- PLA2G4B (phospholipase A2 group IVB)
- CCND1 (cyclin D1)
- MYOF (myoferlin)
- MT-CO2 (mitochondrially encoded cytochrome c oxidase II)
- MYL6B (myosin light chain 6B)
- RNF123 (ring finger protein 123)
- TNNC1 (troponin C1, slow skeletal and cardiac type)
- TNNC2 (troponin C2, fast skeletal type)
- EEF2 (eukaryotic translation elongation factor 2)
- RHOC (ras homolog family member C)
- CDKN1C (cyclin dependent kinase inhibitor 1C)
- MYL3 (myosin light chain 3)
- MYL4 (myosin light chain 4)
- PRKACB (protein kinase cAMP-activated catalytic subunit beta)
- MYOT (myotilin)
- MEF2C (myocyte enhancer factor 2C)
- GUCY1A1 (guanylate cyclase 1 soluble subunit alpha 1)
- BRAF (B-Raf proto-oncogene, serine/threonine kinase)
- DCLK1 (doublecortin like kinase 1)
- OXT (oxytocin/neurophysin I prepropeptide)
- CALML5 (calmodulin like 5)
- CACNB3 (calcium voltage-gated channel auxiliary subunit beta 3)
- MYL9 (myosin light chain 9)
- MYL11 (myosin light chain 11)
- EGFR (epidermal growth factor receptor)
- OBSCN (obscurin, cytoskeletal calmodulin and titin-interacting RhoGEF)
- PLA2G4E (phospholipase A2 group IVE)
- MAP2K1 (mitogen-activated protein kinase kinase 1)
- SRC (SRC proto-oncogene, non-receptor tyrosine kinase)
- RCAN1 (regulator of calcineurin 1)
- RGS2 (regulator of G protein signaling 2)
- EEF2K (eukaryotic elongation factor 2 kinase)
- MYL1 (myosin light chain 1)
- MYL2 (myosin light chain 2)

Set: PMC10571814__F8
Oxytocin signalling pathway, with yellow boxes representing proteins identified in this study and green circles representing metabolites identified in this study (Pathway Figure Optical Character Recognition, )
Study: PMC10571814
Link: https://pfocr.wikipathways.org/figures/PMC10571814__F8.html
